# GOBP_DIACYLGLYCEROL_BIOSYNTHETIC_PROCESS

Organism: Mus musculus
Source: MSigDB 2026.2.Mm, GO biological process

diacylglycerol biosynthetic process

Members (9):
- Avil (advillin)
- Dgat2 (diacylglycerol O-acyltransferase 2)
- Gpam (glycerol-3-phosphate acyltransferase, mitochondrial)
- Mogat1 (monoacylglycerol O-acyltransferase 1)
- Mogat2 (monoacylglycerol O-acyltransferase 2)
- Pla2g15 (phospholipase A2, group XV)
- Plce1 (phospholipase C, epsilon 1)
- Plpp1 (phospholipid phosphatase 1)
- Pnpla2 (patatin-like phospholipase domain containing 2)

Exact source: GO:0006651
